Organism: Mus musculus
Source: Enrichr library ESCAPE (part 1 of 3)
Set type: gene sets from embryonic stem cell studies: binding targets, perturbation responses, interactions and screen hits
Resource: http://www.maayanlab.net/ESCAPE/

Up-regulated or higher (3183):
Ngp, Chaserr, Gm5069, Fga, Hmgcs1, Vax2, Prox2, Fbxw8, Shroom3, Gm5126, Kcna5, Galnt14, Palld, Mob3c, Sohlh2, Clip3, Frzb, Aacs, Inpp4a, Gdpd2, Spata1, Oat, Cd63, Npr2, Rai1,
Schip1, F830001A07Rik, Hexim1, Ctif, Wdr26, N4bp2, Ttyh1, Cplx3, Ccdc154, Slc16a7, Speg, Grina, Nr4a3, Cpz, Lrrc8e, Itpkb, Crppa, Zmat1, Ints6l, Tmem273, Dnajc22, Relb, Edem1, Fbxl17, Thbs1,
Nrbp2, Tnni3k, Serpinb1b, Rnf169, Ptpra, Or6b13, Shisa4, 1700009N14Rik, Smad6, Or5m8, Khdrbs3, A230107N01Rik, Synpr, Ablim2, Myo18a, Mex3b, Eeig2, Ppp1r3d, Cd83, Gprc5b, Jakmip2, Rnf182, Lmx1a, Qki, BC030343,
Pm20d1, Fbxl21, Tom1l2, 5730510P18Rik, Kcns1, Krt18, Crim1, Fxyd1, Chpt1, Ahnak, Or5m5, Nf1, Crip3, Hapln2, Col16a1, Farp1, Gnao1, Syne2, Slc6a6, Bnc1, Asic2, Ceacam1, Nod2, Sh3tc2, Pld1, Nrm,
Cnn1, Fzd1, Ptgr3, Zmynd11, Klhl5, Slc8a1, Garre1, Msx3, Ptchd1, Antxr2, Zfp248, Foxg1, Rdh5, Pgap6, Phlda3, Ndp, Timp3, Gabra2, Ptprt, 1810063I02Rik, Isl2, Snx10, 2900005J15Rik, Hgd, Ldhb,
Adcy5, Hspa12b, Dcbld2, Spink1, AU015836, 4930523C07Rik, Pknox2, Plxna2, Elovl1, Il1rap, Cited2, Lims2, Vsir, Wdr17, Renbp, Yaf2, Git1, Kcnmb4, C230013L11Rik, Aspg, A730011C13Rik, Cmip, Klk1b4, Anks1, 2210416O15Rik,
Pcbp4, Emp2, Lbp, Cap1, Trio, F2r, Npas1, Lbx2, Spo11, Fzd2, Cgrrf1, Erbin, Bpnt2, Gjb4, Dab2, Vit, Pakap, Rab8b, Rnf122, Arhgef17, Dzip1l, Cebpb, Glis1, Dennd2b, Prnp,
Itga8, Lox, Pdlim3, Pof1b, Zfp825, Six5, Mir22hg, Mlkl, Dact1, MGC7817, Ptpn6, Agbl2, Mvb12b, Pcnx1, Tifa, 4732490B19Rik, Zfp579, Rassf2, 2310030G06Rik, Susd1, Litaf, Tbx1, Cd9, 9430088L24Rik, Sh3d19, Lrrc4b,
Nipal1, 7530416G11Rik, Slc22a21, Jph2, S100b, Rtkn, Msx2, Fhip2b, Tshz1, Csrp3, Atat1, Prr5l, Snx21, Gdap5, Gpr156, Poglut3, Igf1r, Pgpep1, Adora1, Nfkbiz, Gadd45b, Magea9, Tut7, Ppp2r2c, Ptpn18,
Vamp5, Lingo4, Ppp1r12b, Slc27a3, Lgals7, Cracdl, Tspan12, Tulp3, Lama1, Muc4, Gucd1, App, Crygc, Rnd2, Atp6v0a4, Krt23, Abtb2, Plce1, Dusp22, Fhip1a, Slc27a4, Cyp26a1, Klhl35, Smpd3, Lrrc73,
Spart, Fam229a, Cnn3, Hebp1, A430093F15Rik, Cyth1, Basp1, 2900009J20Rik, Lhx1, Sack1f, Inava, Dnm1, Bcl2, S100a10, Ccna1, 2810455O05Rik, Rflna, Cldn11, Cldn1, Srgap3, Chn2, Chst14, Ppp2r2b, Ttc28, Galnt2,
Gpr173, Wnk2, 5830433I10Rik, 2010315B03Rik, Zfp784, Pde8b, Epb41, Gpx7, Plekhg4, Cdhr5, Pde11a, Rbp1, Sync, A130086G11Rik, Mid2, Tax1bp3, Matn4, Adgra2, Fbxl8, Itih5, Tbc1d4, Cavin1, Rasl11b, Kank1, P4hb,
Cryab, Lmo1, Tox3, Ssxb2, Btbd3, Slk, Tm6sf1, Flnc, Slc18a1, Secisbp2l, Ppfibp2, Tada1, Tnfrsf21, Slc32a1, Ppp1r18, Inca1, Ap3m2, Fam89a, Kdm6b, Zfp608, Ccdc82, Fads1, Arfgef1, C030016D13Rik, Nalcn,
Ctdsp1, Dscam, Flot1, Kctd19, Jrkl, Stk32b, Sh3glb1, Phc2, Tgfb1i1, Sobp, Pfkfb4, Fgl2, She, Nxpe3, Slc5a3, Ank, Trpc3, Acot1, Hexa, Sos2, Lrrc4, Cuedc1, Rep15, Scd2, 9330160F10Rik,
Akap5, Ptx3, Pacsin2, A630081D01Rik, Spsb4, Sertm1, Phf19, Tcl1, Sec24b, Mfge8, Bicc1, Rbms1, Fyn, Cgas, Dennd3, Mansc4, Prickle2, Ubl3, Abcb9, Eps8l2, Map3k11, Spns2, Prkce, Chst15, Pdilt,
Btn1a1, Flt1, Selenom, A2m, Bphl, Zdhhc8, Pld2, 6030438J01, Fgl1, Aldh1l2, Rab11fip3, Spaca7, Spink5, Mef2a, Acaa1a, Noct, Pdcd4, Mycbpap, Plekhg2, Tut4, Esrrg, Olig1, Luzp2, AI317395, Dexi,
Cnnm4, Ttc39c, Tcp11, Adgrv1, Btrc, Six2, Megf6, Bmyc, Smarca2, Soat1, 2810488O17Rik, 1700018M17Rik, Abca5, 5830411K21RIK, Adcy9, Aox1, SI, Sfi1, Spmap1, Ldlrap1, Dennd5a, Sfxn5, Gata2, Col11a1, Aopep,
Tmed2, RP23-233B9.8, Cxcl10, Acot7, Rhbdf1, Shd, Efhc1, D4Ertd681e, Tcf7l2, Metrnl, Tmem98, Ptpre, Pip5k1a, Tlx3, S100a13, Zdhhc22, Sema3b, Klhdc7a, Heyl, Plxnb1, Hspa2, Tspan9, Fes, Amigo3, Gprc5c,
Gpr37l1, Cacna1h, Atp7b, Rnase2b, Nfix, Art5, Sort1, Tmprss5, Nr2f1os, Bmp2k, Me1, Tcf12, Tmem229b, Txndc16, Acsl6, Smtn, Cx3cl1, Zfp316, Hook3, Stbd1, Fos, Phka2, Clic1, Eva1c, Rnf19a, Id1,
Bmf, S1pr2, Shbg, Erbb3, Gcgr, 5031425E22Rik, Mrps6, Tgm1, Vsx2, Gal3st4, Acbd3, Mst1r, Aldh1a3, Nrcam, Scd1, Caskin2, Ebf2, Cyld, Celsr1, Ctnnd1, 9430047G12Rik, Pygl, Rasl10b, Rtn1, Cfi,
4930401B06Rik, Trpv5, BC034090, Extl3, Dctn2, Elapor2, Col5a1, Cemip2, Stxbp4, Cimap1b, B230208H11Rik, Cers2, Plekhh1, Slc25a4, Tmem117, Ly75, Igkv4-92, Hivep3, Col9a2, Spire1, Gyg1, Keap1, Smo, Smox, Zfp637, Prkar2b,
Bmpr1a, Crybb2, Txndc5, Il10rb, Lman1l, Mex3c, Celf6, Sema4c, Large1, Nlrp5, Gal3st1, Tesk2, Zfp768, Tram1l1, Atg4c, Grk4, Sytl4, Il18, Prkcq, Msrb3, Aggf1, Fam107b, Etfrf1, Adcy2, Bag2,
Tmem51os1, Slc4a2, Tfpi, Vmn1r208, D030051J21Rik, Cntn1, Sgms1, Irx4, Lrrn4cl, Zfyve28, Sccpdh, Irf6, Nkd1, Mirg, Trpm7, 4831410D14, Igsf11, Akt3, Hoxa3, Chsy3, Or1x2, Micu1, C130081A10Rik, Olfm1, Slc12a6,
Gpx8, 0610009L18Rik, Rab9b, Morc4, Ppnr, Uhrf2, BC027072, Inpp5f, Cerk, Agrp, Magee1, Ict1os, Ywhaq, AV249152, Calm3, 4933421O10Rik, 3100003L05Rik, Endov, Cdh19, Colgalt2, 9330112F22Rik, Hmga2-ps1, Tnfaip3, Acan, Spmip7,
Chst10, Raet1d, Scx, Cnppd1, Ap3s1, Plscr3, Acly, Tmem37, Smad1, Wfikkn2, Spesp1, Wnt2b, Shisa2, Cytl1, Garin5a, Dnah1, Gpc6, Gclm, Dnhd1, Slc14a1, Vcl, Mgl2, Crlf1, E030011O05Rik, BC005764,
9030624G23Rik, Nipal4, Ptpn20, Hsd17b3, Cd99l2, C1qtnf1, Tle3, Slco2b1, Meg3, Unc13d, 2310065F04Rik, Npas4, Tmt1b, Tmx4, Mxra7, Glra1, Tnfrsf1a, Zfpm1, Mustn1, 4930555G01Rik, Tesc, Adgrg2, Pla2g12b, Dhh, Plekhg3,
Agpat4, Eif4g3, Podxl2, Zfp251, Fam246a, Mpnd, Frs2, Slc35e4, Mdfi, Gfra1, Sema4g, Agrn, Zkscan2, A330009N23Rik, B230340J04Rik, Spsb1, Sipa1, Cd302, Sc5d, Stom, Map1lc3b, Mxd4, Tnnt2, Zfp523, Ddx4,
P4ha3, Cacfd1, Sfxn4, Srrm4, Fam234b, Frmd8, Phldb1, 4930452G13Rik, Fn1, Gucy1a1, Acad12, Flvcr2, Id3, Vtcn1, Fam53b, Spata2l, Smim48, Hoxd8, Nrip1, Syvn1, Twist2, Kank4, AI464131, ENSMUSG00000068790, Ripk1,
Or5p51, Msmo1, St8sia6, Mobp, Nod1, Prss12, Kcnj4, Nkd2, Tbxa2r, Ldaf1, Nim1k, A730060N03Rik, Phyhd1, Scube2, Sparcl1, Sh3bp5, Ndn, Eci2, Serpine2, Nr2f1, Pros1, Tacc1, E230006M18Rik, Rab31, Ca15,
C2cd2l, Cotl1, Rnf32, Tbx15, D5Ertd579e, Pparg, Stx7, Zfyve9, Sulf2, Itih3, Hmx1, Wnt9a, Vim, Asb5, Gpr146, Dram1, Klhl13, Zfand5, Chi3l1, Eml6, Tmprss11c, Tex19.2, Taldo1, Rap2a, Trak1,
Cavin3, Sqor, A130038J17Rik, 6430548M08Rik, Tmtc4, Nup62cl, Mospd4, Ogt, Sh3bgrl2, Plekho1, Chst8, Adgra3, Abat, Grem2, Irs2, Tceal3, Osbpl11, Wwp2, Gp5, Ccng2, Ly6g6d, Phlda2, Anxa9, AI132487, 4930597O21Rik,
Ankrd13b, Grb10, Pfn2, Bcas3, Nkx3-1, Slc25a16, Snrnp25, Notch3, Clmp, Map4k4, Ak5, Arl8a, Agbl3, Ly6k, Defb36, Sema3f, Sorbs1, Gpr153, Gpsm2, Hoxa4, Gfpt2, Man2a2, Spag4, Arsb, Uba7,
Wnt5a, Cygb, Elp4, Klk1b22, Fam114a1, Rexo5, Cux2, Gm8437, Efna5, Lmcd1, Stmp1, Zdhhc2, Slc6a8, 1700066B17Rik, Hgsnat, Wipf1, Eid1, N4bp2l1, Pdzrn3, Parp14, Ptges, Ubxn4, Gm9895, Cobll1, Trp53inp1,
Hap1, Znhit6, 1700024F20Rik, Tnrc18, Retreg1, D730003K21Rik, Tjap1, 9630013K17Rik, Tafa3, Camk2b, Gm2a, Creb3l2, Or1e1f, Tceal6, Wt1, Malat1, Mest, Sec22c, Camkk2, Mroh3, Vgll4, Dbi, Svop, A730041O05Rik, Psd,
Cops3, 5830407P18Rik, Hs3st3a1, Pdgfrl, Slc24a3, Acox1, Bdh2, Slc6a12, A330048O09Rik, E030047P09Rik, Vash1, Nsd3, Rom1, Mtmr10, Dock4, Adrb1, D17Ertd165e, Rhobtb3, Rhobtb1, Plp1, Nhsl1, Itpripl2, 1700038P13Rik, Amotl1, 2510009E07Rik,
Airn, Abcb1b, Klhl21, Ubtd2, Uggt2, Cul4a, Apaf1, Pgbd5, Gm16412, Pla2g7, Adam1a, Mboat1, Tmem51, Pnrc1, Eya4, Slc25a24, Dnajc3, Psd3, Vmn1r-ps103, Axl, Stpg3, Zmiz1, Clcn4, Slc35c1, Bcl2l14,
St8sia1, AI836003, Mef2c, Hacd4, Src, Prkch, Alppl2, Trim15, A830052D11Rik, Tmed3, Furin, Fkbp9, Trp53i13, Dmrt2, Jaml, Oplah, Vopp1, Ttbk2, Apbb1ip, Fam181b, Stat5b, Ppp1r16b, Slc35b2, Vasn, Synpo2l,
Mppe1, Tmem50b, Csnk1e, F730043M19Rik, Tex12, Myo6, Xpnpep1, Dync1i1, Bace1, Fbln2, Paqr4, Trib2, 4930506C21Rik, Ifnar2, Isl1, Mark1, Cspg4, BC024137, Numbl, Dusp5, Stk32a, B830012L14Rik, Vav2, BC049715, Sphk1,
Pigc, Gm5458, Ehf, Ctnnbip1, Pcdh19, Sat2, Pitx1, 3732407C23Rik, Inhca, Smad2, Msx1, Rnf215, Habp4, Mfng, Cd300e, Sult1a1, Ptprz1, Olfml2b, Kctd2, Actg2, Dlx5, Camk2n1, AI413194, Lmna, Cxcr4,
Abcg4, Pyroxd2, Serpina3n, Plau, Has2os, Gm32819, Tcim, Peg12, Pxk, Sesn3, Col4a1, Bambi, Tob1, Clic6, Gbp6, 2210408F21Rik, Smurf1, Mlycd, Mcoln3, Cdc42ep1, Naaa, Mgat3, Cst3, Cd248, Tgfa,
Ss18l2, Trim7, Cdk2, Sparc, Veph1, Mme, Plxnd1, Kazald1, Cyp39a1, Nudt18, Ube2j1, AI593442, Irx5, Cstdc1, Sgsh, Cdc14a, Wbp1, Crisp4, Acot2, Rassf3, Map2, Gramd1a, Slc18a2, GM1026, Cldn3,
Map7d2, AI848100, Pgcka1, Afap1l2, Ankrd42, Tmem256, 2300002M23Rik, Dock10, Hpx, Slc12a2, Oprl1, Zeb2os, Slc5a8, Rab15, Gas6, Krt27, Zc3h7a, Pdlim2, Slc2a6, BC019510, Cdr2l, Emilin1, Eml3, Ptpn21, Cbfa2t3,
Fbxo44, Rela, Cstb, Rubcn, Sertad2, Myo7a, Ccdc134, Lgi4, D630003M21Rik, Fgfr1, Tmem213, Aldh5a1, Iffo2, Atp2b2, Nsmf, Peli1, Wnt11, Neo1, Epb41l4b, Prkcb, Gng10, Egfl8, Rnpepl1, Zc3h6, Kctd11,
Cst9, Slc39a13, Rab3il1, Rasl10a, Arid3a, Lgals2, Akr1a1, Atosb, Dusp26, Pantr1, Clk3, Tmem175, A630001O12Rik, Cuedc2, Fmn2, Tamalin, Cdk14, Brwd1, Or4b12, Itpr2, Nupr2, Cic, Rfx5, Adss1, Tmtc2,
Cdh11, Or2y1g, Slc22a5, Klf14, Klhl2, Gchfr, Ccdc68, Serp1, Pcdhga3, Trp53inp2, Afap1l1, BC006965, S1pr5, Slc67a1, C230037E05RIK, Snx4, Gm10128, Ubr2, Mtmr4, Gpx2, Tiam2, Asah1, Crtc3, Klf17, Parvb,
Eya1, Lrp10, Ephb6, Plpp5, Zdhhc14, Nmnat2, Spib, Tgfbr3, Tsku, Klf6, Hs3st3b1, Ucma, Gm4983, Sgpp1, Chst5, Fbxo4, Fah, Baalc, Cimip3, Zfp800, Agtr1a, Spsb2, Sord, Slc36a3, Snai2,
4930447I22Rik, Bmp7, Dysf, Kdm5c, Tmem62, Rcor1, Efemp2, Smpdl3a, Pnma8b, Ube4bos1, Pdgfra, Baiap2l1, Sgcg, Dag1, Lrig1, Rhbdl3, Pxn, 1700047M11Rik, 1700025G04Rik, GM1387, 2810459M11Rik, D830035M03Rik, Prkacb, Katnal2, BC030307,
Atxn1, Tlm, Paip2b, E130201H02Rik, Dbndd2, Zmym6, Tstd3, Syde1, Pcdhgc4, Ddah1, Glb1l, Gm3716, Usp46, Sox7, BC019943, Xaf1, Pink1, Gulp1, Anxa5, Dzip1, Rnls, Dlx4, Dlgap2, A730020M07Rik, Alx3,
Larp6, Lrp6, Bend6, Ppp1r18os, Cpm, Kcnrg, Dkk1, Col20a1, Chrd, Gjc3, Asap2, Nr1h3, Fndc5, Fut8, Olfml3, Ca13, Ube2a, Tmem80, Efna4, Susd6, Mpz, Marcks, Sox8, Meig1, B4galt4,
Poln, Ndst1, Stard8, Nup88, P3h1, 8430408J09Rik, Tpm3, Loxl3, Dact2, Selenok, Klhl42, Amot, Adamts12, Slc45a3, Shf, Tgfb2, Hspa12a, Thbd, Nptx1, AA619741, 5930430L01Rik, Scmh1, Notch1, Arhgef19, Paqr6,
Cib2, Cpd, Zc3hav1l, Nfkbia, Htra4, Trnp1, Nme2, Arhgap28, Gm9933, Slc39a6, Ctnnal1, Slc26a1, Cnfn, Cited4, Ltbp1, Gata3, Trim29, Hoxd1, Drc11l, Drd4, Col27a1, Gsk3b, Dgkk, 3830432H09Rik, Mbnl2,
Farp2, Ptgs2, Helz, S100a16, Rab11fip5, Vgll3, Sox10, Jdp2, Letm2, Plekhb1, Tst, Foxf2, Fryl, Akap6, Gng8, Aph1b, Limk2, Nol4l, C230066G23Rik, Zbtb46, Rcbtb1, Noxa1, Anxa3, Stambp, Mast2,
Mia3, Sav1, Mrgpra4, Irf2, Myo7b, Pigz, Klhl32, Armcx4, Klf3, Ccdc148, Hey2, Vhl, Ankrd23, Snx6, Nr2c1, Sirpa, Fat3, Ehd4, Inf2, Ikbip, Gstm5, Zfp282, Dkkl1, Pgrmc2, Cplx2,
Sult5a1, C1qtnf4, Pkmyt1, Pigp, Senp7, Armcx2, Mrgpre, St3gal1, Eif1b, Lipa, Col5a3, Lpar3, Naglu, Reep1, Ttll11, Slc1a1, Stx17, Abhd3, 9530091C08Rik, Specc1, Cdkn1b, Trip11, Lrrc20, Jak2, Klhdc1,
Col9a3, Rasa3, Efna1, Zfp641, Ddit4, Atp13a2, Gm38414, Kmt2e, H6pd, Rtp4, Hnmt, Csnk2a2, Ccn1, Zfand4, Srsf9, Chst11, Camk1, Dock7, 4930579K19Rik, Krt8, St8sia5, Cdk18, Prrg3, Igfbp5, Irx2,
Ccl7, Nsg1, Tmco6, Sorcs2, Ccdc69, Ppp1r3c, Lzts2, I730030J21Rik, Nlrp4e, Amfr, Mfsd6, Letmd1, Fgg, Kif1a, Slc9a6, Ror2, Ror1, Rora, Cstad, Pbxip1, Rilpl2, Vldlr, Uaca, Igfbp7, Flnb, A430110L20Rik, Pign,
Fam163a, C230075M21RIK, Hhip, Cep350, Txndc2, Lrrk1, Ccdc80, 2310022B05Rik, 1500002C15Rik, Pdzd7, Cep112, Fxyd3, Bahd1, Mettl27, Coasy, Cdrt4, C430045I18Rik, Galnt13, Wnt7a, Abhd15, Ccdc73, Add3, Tdrd7, Slc26a11, Cav1,
Fsd1l, Ptbp3, Acot11, Npdc1, Vps9d1, Lemd2, Chst2, Hr, Abcg5, Plekhh3, B4galt2, Ttc12, Mdga1, Pcdhgc5, Ins1, A630044M17Rik, Tmprss7, Prkra, Ndfip1, Fam177a, Aatk, Foxn2, Rhou, A030005L19Rik, 4930481B07Rik,
Scara3, Krt15, Serinc3, Cda, Kif5c, Armc9, Hic1, Btd, Mall, Inppl1, Hamp2, Myo1d, Srebf2, Scel, Slco1a5, Hivep1, Nppb, Ctdsp2, Kansl1l, Hsdl2, Stard13, Zfp358, Hapln3, BC017647, Fam20b,
Dlk2, Egln1, Ssbp3, Camk2n2, Pygo1, Pcbd1, Fign, Tanc1, Slc35g2, Atp6v0a1, Limch1, E030013I19Rik, Ptpru, Pdcd6ip, Fam171b, Npc1, Mycl, Zfp91, Hacl2, Slco3a1, Sntg2, Hmx3, Stard5, 3110005L24Rik, Fam171a1,
Fyttd1, Antxr1, Slc22a23, Caskin1, Aldh1a7, Pja2, Mcam, Pdgfrb, LOC665635, Tmem258, 9930014A18Rik, Sstr2, Mpzl2, Tmbim1, Dcaf10, Decr1, Mgll, Fbxl7, Ugdh, Tbc1d9b, Elmo1, Nuak2, Mia, Hdac11, Kdelr3,
Eya2, Clec2l, Mfsd11, Prrx2, Lpar6, Vax1, Pip4p2, Tle1, Unc13b, Myl9, Megf8, Sptlc2, Shroom1, Dmrtb1, Jam3, Foxd2os, Kcnc4, Lpp, Kirrel1, Zxdb, Krt6a, Rhoq, Or10ak11, Pitpnm1, Tktl2,
Acss2, Lrig2, Cdhr4, Nlgn2, Tcp11l2, Arsg, Lima1, Zbtb5, Insig1, LOC639639, Gng4, Snhg11, St3gal5, Nfe2l3, Wnt5b, Popdc1, Kazn, Efcab9, Plec, Lmf1, Runx3, Rian, Neurl1a, Pnck, Tjp1,
Unc79, Adam15, Tnfrsf12a, Lhx2, Snn, Lgmn, Cdkn1a, Sft2d3, Lclat1, 4931406H21Rik, Ephb1, Ano10, Snph, Gprin1, Tlcd2, Glis3, Jun, Gm5, Aebp1, Parva, Rtn4rl1, Zfp276, Dchs1, 4933431E20Rik, C78205,
Ephb3, Trpv4, Col25a1, Serpinf1, Abca7, Nfatc1, Cdh6, Gpam, Disp2, Papss1, Fbxo32, Defb15, Kdelr1, Armcx3, Apeh, Faf2, Ablim1, Snx7, Marveld3, Vps8, Onecut2, Rgs17, Ppp1r14c, Igf2bp2, Tnik,
Peg13, Slc22a17, Uroc1, Amy1, LOC432562, Rlbp1, Mmp14, Bcan, Fap, Krtap19-3, Krt42, D830030K20Rik, Ssh3, Zfp9, Myadml2, Ppm1e, Mrc2, Slc16a9, C030005H24Rik, D730045B01Rik, 2310014F06Rik, Nfil3, Cebpd, Plaat1, Gpat3,
Rxra, Nedd9, Mmd, Bace2, Or1m1, LOC674794, Ppara, Klhl30, Fam221b, Haghl, Fhod1, Man1c1, Kcne5, Tha1, Tcta, Clstn1, Eeig1, Gm26583, S100pbp, Rab36, Mthfd1l, Cpne2, Ctdspl, Fam219a, Rcn2,
9330151L19Rik, Gm805, Fzd7, Elavl1, Slc25a27, Dnaja4, Rps27a, Rcn1, Rcan1, Or13g1, Rhox6, Hapln1, Top2b, Cd47, Lxn, Fam151b, Frk, Slc36a2, Hebp2, Purg, Lpar4, Gzmm, Plekhm2, Grip1, 4930594M22Rik, Pde9a,
Or2y14, BC051142, Xkr6, Sec24a, Asb9, Hoxc11, Kcnip3, Slc10a4, Numa1, Synj1, Spns3, AI606181, Zfp593os, Plb1, Dhrs1, Dusp23, Mip, Prxl2a, 3830612M24, Sycp2, Rgs7, Fcho2, Sfrp5, Cldn34b4, Hoxaas2,
Dlx3, Maff, Irs1, Ptgir, Id2, Tuft1, Sgcb, Camsap2, Mcoln2, Xpnpep2, Tcf3, Rhob, Traf1, Asph, Cnksr2, Cutal, Marcksl1, Ncmap, Map4k1, Jhy, Rmdn1, Aup1, Cadm4, Mpdz, Rgs3,
Cblb, Synj2, Tirap, C730034F03Rik, Slc13a4, Kif21a, 9230112E08Rik, Nr4a1, Dnajb3, Gpr17, Nsd2, Cnot6l, Sdc3, Prkd1, Stra6, 9530062K07Rik, Vdr, Srgap2, Foxl2, Ccdc122, Ms4a4b, Phlpp1, Ralb, Kcna1, Macroh2a2,
Efnb3, Slc38a1, Hes1, D830050J10Rik, Gm7292, Magec2, Ctr9, Rab29, Arhgef12, Hoxa1, C730026J16, Ppp3cc, B430105G09Rik, 2610300M13Rik, Osmr, Cimap1c, A330044H09, Or5w22, Gpr137c, Nek6, Ccnd2, Cebpe, Adamts10, Potefam3e, Kalrn,
Gdf5, Sh3bp1, Plcd4, Usp27x, Ssx2ip, Clmn, Pak1ip1, Gmds, Aqp7, Hoxd9, Plpp6, Lrch3, Tm7sf2, Zbtb44, Dstyk, Lhx5, Pnpla5, Slc4a1, P4ha2, Tafa5, Zfp777, Dapl1, Lats2, Tnfrsf19, Zfand3,
2810455D13Rik, Fads3, Hhat, Zbtb20, Dspp, Cdh10, Zbtb42, Twf1, Rnf144a, Stxbp1, Btbd8, Elmod2, Sh3bgrl, Ttll3, Nkx2-9, Cnp, Rhoc, Frat1, Hnrnpa0, FUT10, Arhgef25, Fbn2, Oaf, 9030613N10Rik, Pigh,
Miso1, Gng11, Clxn, 2700033N17Rik, Itga7, Vps37c, Moxd1, D130076A03Rik, Sox13, Sertad4, Prokr1, Cav2, Gja4, Ciz1, Rec8, Cnrip1, Sfmbt1, Sct, Serp2, Stat3, Socs1, Ikbke, Stxbp6, Zfp3, Tmem140,
Mmp15, Pmp22, Capg, Pik3r1, Pofut4, Slc35e3, Plscr1, Lix1l, Gsdmd, Tubb2a, Arhgap39, Spdya, Hyi, Lamp2, Atp6v1c2, Tmod2, Gm807, Fbxo27, Morrbid, Bmal2, 2210419D22Rik, Pcdhac2, Sptbn1, Trmt9b, Slc35g1,
Megf9, Gdf10, 9230110I02Rik, Atp1a1, Ccni, Ctla2a, D030041H20RIK, Garem1, Dhrs3, Nebl, Gm20558, Mgp, Shpk, Hmx2, 1700027A07Rik, Daam2, Snap91, Macroh2a3, Hoga1, B4galt1, Dctn1, Nrp2, Il6ra, Zfp36l1, Ncoa6,
Tns4, Hes5, Crygn, Fbxo10, Irx3, Ephb2, Lama4, Kif26b, Trpc4ap, Tmem260, Vwa1, B3glct, Smad5, LOC639968, Pacsin3, BC048679, Cys1, 3222401L13Rik, Capns1, Sipa1l2, Atxn7, Myh9, Tnfaip6, Acta1, Glrb

Gene set: SOX9-19796622
Study: PMID:19796622
